Organism: Homo sapiens
Source: Enrichr library BioPlex 2017
Set type: proteins that physically interact with the named protein or belong to its complex
Resource: http://bioplex.hms.harvard.edu/

Genes (10):
CAB39, CCT2, CCT3, CCT6B, CCT7, NBEA, PIP4K2A, RPS6KA2, RPS6KA3, STK11

Set: STRADB
